FOXN3 (Homo sapiens): relations recorded in MSigDB transcription factor motif sets

FOXN3 has its expression controlled by ALX1; AR; ATP12A; CBFA2T2; CBFA2T3; CDC5L; CDX2; CEBPA; CEBPB; CEBPG; CUX1; DBP; ELK1; ETS1; ETS2; ETV7; FOXA1; FOXA2; FOXF2; FOXJ1; FOXJ2; FOXO1; FOXO4; GFI1; HNF1A.
FOXN3 has its expression controlled by HOXA4; IRF1; LEF1; NF1; NKX2-1; PAX2; PAX4; PCBP1; PDX1; PITX2; POU2F1; POU6F1; RUNX1; SMAD1; SP3; TBP; TCF3; TRAF4; VSX1; YY1; ZBTB18; ZEB1.